Organism: Mus musculus
Source: Rat Genome Database disease ontology annotations
Evidence codes: IAGP association of genotype and phenotype; IMP mutant phenotype; ISO sequence orthology

Genes annotated directly (2):
- Galc (galactosylceramidase): IAGP from MouseDO; IMP PMID:2120388; ISO from CTD; 2 more
- Psap (prosaposin): IAGP from MouseDO; ISO from ClinVar PMID:25741868

Disease: Krabbe disease
An autosomal recessive metabolic disorder caused by a deficiency of GALACTOSYLCERAMIDASE leading to intralysosomal accumulation of galactolipids such as GALACTOSYLCERAMIDES and PSYCHOSINE. It is characterized by demyelination associated with large multinucleated globoid cells, predominantly involving the white matter of the central nervous system. The loss of MYELIN disrupts normal conduction of nerve impulses.
Identifier: DOID:10587
Synonyms: beta galactocerebrosidase deficiency; classic globoid cell leukodystrophy; Diffuse Globoid Body Sclerosis; Early Onset Globoid Cell Leukodystrophy; galactocerebrosidase deficiencies; Galactocerebrosidase Deficiency
Parent terms: is a sphingolipidosis; is a Hereditary Central Nervous System Demyelinating Diseases
Child terms with annotated genes: Atypical Krabbe Disease due to Saposin A Deficiency (1)
